Transcription factor: ETV6 (ETS variant transcription factor 6)
Species: Homo sapiens
Database: ChEA3 tissue library, endocrine glands
Content: genes co-expressed with the factor in samples of this tissue

Co-expressed genes (300):
ITPKB CTPS2 DROSHA MARF1 TMEM63A RBL2 INPP4A FYCO1 ZBED8 XPC MAPK14 PPP4R3B SKIC3 SH3PXD2A PARP4 SNX33 ALPK1 TRAK1 EVA1C PTPRS TPCN1 CD93 GLG1 APOL3 PIP4K2B
MAP3K8 IFIH1 JAK2 ENOX2 ARAP1 VWA8 RASSF5 CTDSP2 PIGV HEBP2 KLF9 CDC42BPB ARB2A ARID5A ZNF792 IFNGR1 SLC35E2B EP400 TASOR ANKMY1 LRBA THEMIS2 PPP1R3D EXOC2 A2M
TBC1D5 ATP2B4 DUSP22 ZNF740 TRANK1 ZXDC ADD1 DNAH1 LTA4H PIK3R1 CERKL IL10RA C2CD5 EDEM1 RNASEL FBXL4 SLIT3 ERG FCGR2C TRPC4AP NEMP2 ZNF41 EXOC4 AKAP11 ATG13
PACSIN3 TMEM43 BLTP1 THADA CTBP1 PIKFYVE ZNF624 LEMD2 PRPF6 OXNAD1 AGAP1 SEMA3G HSPG2 LCP2 ATRN ITGB7 ACAD11 SPTAN1 SCAF11 C1QTNF3 MAP3K3 DCAF8 SEMA4D SETBP1 NBR1
CDK5RAP2 VPS36 PREX1 HLA-E PIK3AP1 JADE2 USO1 EIF4B STAT5B OTULINL DNAAF9 RPL13A PARP12 ZBTB14 PITPNC1 TAGAP UNC13B MYCBP2 CYFIP1 TMCC1 VPS39 SAP30L AP3B1 EHBP1L1 CDH5
ZFYVE9 PECAM1 ABTB1 UBR2 AGO1 LRP1 RPS6KA2 PDGFRB MPDZ CHD6 MUS81 GNA15 SIPA1 ERCC6 PRRX1 DOCK2 SLFN5 STIM1 PARN DEPP1 GPR18 PPP1R21 TRAK2 CAST COPB1
USP40 LOC100421166 DBNL SERPINB1 TOP2B MBTPS1 ARMC8 MAP3K1 EPS15 FMNL2 ICOS ZYG11B PRPF8 ITM2A STAT3 PTK2B SAMD13 ARRDC2 FP325317.1 USP34 PLXNB2 IFIT5 FBXO38 WDR74 FBXO42
TBC1D8 ARHGAP15 SORT1 EGFR BTN3A3 ITPR2 SLC37A1 MVB12B ZER1 CSF2RB FMNL3 H6PD ZNF516 VPS13C CDKN1B TK2 NUMA1 TENT2 TRAPPC9 HTT ZNF638 PIK3C2B TLR1 HERC2 SACM1L
TNRC18 ZNF248 RERE MBOAT1 ITGA9 PCDH1 PFKL DPYSL2 KLHL22 DAG1 TGFBR2 DENND11 PTPRM NAGA ABCA2 FYN SESN3 PJA2 RPTOR TFEC GOLGB1 ZNF84 PLXND1 PTPRG H3C11
MFSD6 AEBP1 CTNND1 BAHCC1 TBC1D2B RAB11FIP1P1 SORL1 NOTCH1 GIMAP6 RELCH NCF1B MTHFSD RNF13 ADAR SP1 FAN1 RP11-864I4.1 EGFLAM TARBP1 CLEC16A SMG6 AHNAK CHD4 PCMTD2 SUN2
ZNF507 STAT2 PKP4 H1-3 TLE3 PCDHGB7 PPP6R2 ECPAS ZCCHC7 SMARCA5 PBX1 ITGA4 CTNNA1 MSH3 KHNYN USP48 RASSF2 ERCC5 STAT5A STRADA DDX42 SOS1 LPAR6 SOX10 CSF1R
UBR3 ACSL5 CLEC10A UNC93B1 RFTN1 DNASE1L1 HERC3 MON2 HCK AMOTL1 ATP2C1 DELE1 PRKCH HLA-DRB4 MACF1 JADE1 ANOS1 WBP1 OTUD4 MTR AC013264.1 NLRC4 RAPGEF1 ZDHHC21 SLC38A10
